Organism: Homo sapiens
Source: Gene Ontology annotations
Aspect: cellular component
Evidence codes: IBA biological aspect of ancestor; IDA direct assay; IEA electronic annotation; ISS sequence or structural similarity; TAS traceable author statement

Genes annotated directly (23):
- CILK1 (ciliogenesis associated kinase 1): located in, ISS; IEA
- MOK (MOK protein kinase): located in, ISS; IEA
- IFT54 (intraflagellar transport 54): located in, IDA PMID:26487268
- NPHP4 (nephrocystin 4): is active in, IBA | located in, IEA
- KATNIP (katanin interacting protein): is active in, IDA PMID:26714646
- MAGI2 (membrane associated guanylate kinase, WW and PDZ domain containing 2): located in, ISS
- USH1G (USH1 protein network component sans): located in, IDA PMID:24608321
- IFT20 (intraflagellar transport 20): is active in, IBA | located in, IDA PMID:31637240; IEA
- TULP3 (TUB like protein 3): located in, IDA PMID:20889716
- PRKACG (protein kinase cAMP-activated catalytic subunit gamma): located in, TAS
- IFT52 (intraflagellar transport 52): located in, IDA PMID:31637240; IEA
- NPHP3 (nephrocystin 3): is active in, IBA | located in, IEA
- DYNC2I1 (dynein 2 intermediate chain 1): colocalizes with, IDA (part of ciliated cell) PMID:25830415; IBA | located in, IDA (part of chondrocyte) PMID:23910462
- DISC1 (DISC1 scaffold protein): located in, IDA PMID:20531939
- DYNLT2B (dynein light chain Tctex-type 2B): colocalizes with, IDA (part of ciliated cell) PMID:25830415
- ODAD2 (outer dynein arm docking complex subunit 2): located in, IDA PMID:23849778
- IFT57 (intraflagellar transport 57): located in, IDA PMID:31637240
- CEP126 (centrosomal protein 126): is active in, IBA | located in, IDA PMID:24867236; IEA
- SPACA9 (sperm acrosome associated 9): is active in, IBA; IEA
- CIBAR1 (CBY1 interacting BAR domain containing 1): located in, IDA PMID:27528616
- CFAP36 (cilia and flagella associated protein 36): is active in, IBA | located in, IEA
- CFAP418 (cilia and flagella associated protein 418): is active in, IBA | located in, IDA PMID:22177090
- SUFU (SUFU negative regulator of hedgehog signaling): located in, TAS

Genes annotated directly: is active in, IEA (6):
CPLANE2, C11orf97, KCNJ10, KCNF1, KCNQ1, FANK1

Genes annotated directly: is active in, IBA (6):
- IFT88 (intraflagellar transport 88)
- CFAP144P1 (CFAP144 pseudogene 1)
- DNALI1 (dynein axonemal light intermediate chain 1)
- CFAP144 (cilia and flagella associated protein 144)
- IFT56 (intraflagellar transport 56)
- NPHP1 (nephrocystin 1)

Genes annotated directly: located in, TAS; IEA (9):
- PRKACA (protein kinase cAMP-activated catalytic subunit alpha)
- PRKAR2A (protein kinase cAMP-dependent type II regulatory subunit alpha)
- GLI1 (GLI family zinc finger 1)
- PRKAR1A (protein kinase cAMP-dependent type I regulatory subunit alpha)
- GLI2 (GLI family zinc finger 2)
- GLI3 (GLI family zinc finger 3)
- PRKAR1B (protein kinase cAMP-dependent type I regulatory subunit beta)
- PRKAR2B (protein kinase cAMP-dependent type II regulatory subunit beta)
- PRKACB (protein kinase cAMP-activated catalytic subunit beta)

Genes annotated directly: located in, IEA (6):
DZIP1 ENKD1 IFT38 NEK8 RAB8A TTBK2

GO term: ciliary base
Area of the cilium (also called flagellum) where the basal body and the axoneme are anchored to the plasma membrane. The ciliary base encompasses the distal part of the basal body, transition fibers and transition zone and is structurally and functionally very distinct from the rest of the cilium. In this area proteins are sorted and filtered before entering the cilium, and many ciliary proteins localize specifically to this area.
Identifier: GO:0097546
Synonyms: cilial base; cilium base; flagellar base; flagellum base
Parent terms: is a cellular anatomical structure; part of cilium
